ARA014418
Homo sapiens, DSigDB

Evidence: kinase inhibitor profiling, MRC panel

Targets (1):
- GSK3B (glycogen synthase kinase 3 beta): 3.0% of control activity at 10.00uM
